Organism: Danio rerio
Source: Alliance of Genome Resources disease annotations
Evidence codes: IEA electronic annotation

Associated genes (1):
- mthfr (methylenetetrahydrofolate reductase (NAD(P)H)): implicated via orthology, IEA based on MTHFR (Hsa)

Further genes annotated to more specific terms (1):
- xrcc1 (X-ray repair complementing 1)

Disease: cardia cancer
A cancer located in the gastric cardia.
Identifier: DOID:10548
Synonyms: Ca cardia - stomach; malignant neoplasm of cardia of stomach
Parent terms: is a stomach cancer
Child terms with annotated genes: gastric cardia carcinoma (1)
